Streptomyces scabiei 87.22: curated Gene Ontology annotations
Source: UniProt-GOA
Evidence codes: ISS sequence or structural similarity

terpene metabolic process (biological process, GO:0042214)
- SCAB_5041 (Terpene synthase): involved in, ISS PMID:18492804
- SCAB_5031 (Geranyl diphosphate 2-C-methyltransferase): involved in, ISS PMID:18492804

C-methyltransferase activity (molecular function, GO:0008169)
- SCAB_5031: enables, ISS PMID:18492804

S-adenosylmethionine-dependent methyltransferase activity (molecular function, GO:0008757)
- SCAB_5031: enables, ISS PMID:18492804

terpene synthase activity (molecular function, GO:0010333)
- SCAB_5041: enables, ISS PMID:18492804
